Organism: Homo sapiens
Source: miEAA, miRTarBase mature

microRNAs (80):
hsa-miR-1206, hsa-miR-124-3p, hsa-miR-1273h-5p, hsa-miR-1275, hsa-miR-130b-5p, hsa-miR-1471, hsa-miR-149-3p, hsa-miR-203a-5p, hsa-miR-214-5p, hsa-miR-30b-3p, hsa-miR-30c-1-3p, hsa-miR-30c-2-3p, hsa-miR-31-5p, hsa-miR-3122, hsa-miR-3140-3p, hsa-miR-3191-5p, hsa-miR-340-3p, hsa-miR-3680-3p, hsa-miR-3689a-3p, hsa-miR-3689b-3p, hsa-miR-3689c, hsa-miR-383-3p, hsa-miR-3913-5p, hsa-miR-3929, hsa-miR-4432,
hsa-miR-4478, hsa-miR-450a-1-3p, hsa-miR-450b-5p, hsa-miR-451b, hsa-miR-4525, hsa-miR-4665-5p, hsa-miR-4679, hsa-miR-4696, hsa-miR-4723-5p, hsa-miR-4728-5p, hsa-miR-4753-3p, hsa-miR-4768-5p, hsa-miR-4787-3p, hsa-miR-485-5p, hsa-miR-5010-5p, hsa-miR-507, hsa-miR-508-5p, hsa-miR-5089-5p, hsa-miR-557, hsa-miR-5698, hsa-miR-619-5p, hsa-miR-625-5p, hsa-miR-637, hsa-miR-6501-3p, hsa-miR-6504-3p,
hsa-miR-6506-5p, hsa-miR-6512-3p, hsa-miR-6513-5p, hsa-miR-6514-3p, hsa-miR-661, hsa-miR-665, hsa-miR-6720-5p, hsa-miR-6779-5p, hsa-miR-6780a-5p, hsa-miR-6785-5p, hsa-miR-6788-5p, hsa-miR-6799-5p, hsa-miR-6809-3p, hsa-miR-6811-3p, hsa-miR-6817-3p, hsa-miR-6827-3p, hsa-miR-6833-3p, hsa-miR-6849-3p, hsa-miR-6852-5p, hsa-miR-6870-5p, hsa-miR-6873-3p, hsa-miR-6883-5p, hsa-miR-6884-5p, hsa-miR-7106-5p, hsa-miR-7110-3p,
hsa-miR-7111-5p, hsa-miR-7160-5p, hsa-miR-766-3p, hsa-miR-7977, hsa-miR-887-5p

microRNA set: TBXA2R
